Organism: Homo sapiens
Source: Gene Ontology annotations
Aspect: molecular function
Evidence codes: IDA direct assay; IEA electronic annotation

Genes annotated directly (3):
- HSF1 (heat shock transcription factor 1): enables, IDA PMID:10561509
- HSF2 (heat shock transcription factor 2): enables, IDA PMID:10561509
- ZNF350 (zinc finger protein 350): enables, IDA PMID:11090615

Genes annotated directly: enables, IEA (6):
- ZC3H8 (zinc finger CCCH-type containing 8)
- VAX2 (ventral anterior homeobox 2)
- VAX1 (ventral anterior homeobox 1)
- RXRA (retinoid X receptor alpha)
- NCOA2 (nuclear receptor coactivator 2)
- SMYD3 (SET and MYND domain containing 3)

GO term: RNA polymerase II intronic transcription regulatory region sequence-specific DNA binding
Binding to an RNA polymerase II intronic DNA sequence that regulates the transcription of the transcript it is contained within.
Identifier: GO:0001162
Parent terms: is a RNA polymerase II transcription regulatory region sequence-specific DNA binding; is a intronic transcription regulatory region sequence-specific DNA binding
